imaginal disc pattern formation
Drosophila melanogaster, Gene Ontology annotations

The regionalization process that results in defined areas of the imaginal disc that will undergo specific cell differentaiton. Imaginal discs are epithelial infoldings in the larvae of holometabolous insects that develop into adult appendages (legs, antennae, wings, etc.) during metamorphosis from larval to adult form.

Identifier: GO:0007447
Parent terms: is a regionalization; part of imaginal disc development
Child terms with annotated genes: anterior/posterior pattern specification, imaginal disc (27); proximal/distal pattern formation, imaginal disc (19); dorsal/ventral pattern formation, imaginal disc (58); imaginal disc lineage restriction (6); genital disc pattern formation (8); wing disc pattern formation (82); leg disc pattern formation (20)
Aspect: biological process
Evidence codes: IGI genetic interaction; IMP mutant phenotype

Genes annotated directly (5):
- frc (fringe connection): involved in, IMP PMID:11533660
- Apc2 (Adenomatous polyposis coli 2): involved in, IGI with Apc PMID:12297098
- ft (fat): involved in, IMP PMID:23667559
- tws (twins): involved in, IMP PMID:8383623
- Apc (APC-like): involved in, IGI with Apc2 PMID:12297098

Further genes annotated to more specific terms (108):
tara, B-H1, inv, gbb, nuf, boi, dac, wg, Ada2b, Ser, skd, sax, Notum, mid, nmd, mir-282, mts, Abd-B, Mpcp2, Dr, Cow, CG8369, rho, ru, tkv,
Nipped-A, 14-3-3epsilon, Egfr, arr, Rab7, ptc, H, Pcif1, Mrp4, CG14073, Dad, sbb, pnt, CG1943, lgs, fu, nito, gammaSnap1, smo, CG8149, CG5890, cic, Su(H), dally, ap,
Psn, crb, nab, chm, Mad, jing, E(spl)mgamma-HLH, rl, Ptip, ds, dpp, Sulf1, ci, Su(dx), spen, osa, disco, tsh, vg, Su(Tpl), H15, cbt, rasp, cad, Pka-C1,
peb, nmo, CG8405, Axn, shn, en, fng, mir-14, abd-A, vn, Slh, Ras85D, bi, B-H2, Dll, MFS14, hh, disp, Fbxl7, dom, N, lilli, Lim1, capt, AnxB9,
ihog, sno, put, drpr, dlp, mir-279, CG4477, Delta
